GO term: ciliary necklace
Species: Mus musculus
Database: Gene Ontology annotations
Description: A protein complex located on the cilium membrane in the ciliary transition zone; it is connected to the cilium axoneme via Y-shaped links.
Identifier: GO:0097538
Synonyms: cilial necklace; cilium necklace
Parent terms: is a plasma membrane protein complex; part of ciliary transition zone; part of ciliary membrane
Aspect: cellular component
Evidence codes: ISO sequence orthology

Genes annotated directly (2):
- Adcy3 (adenylate cyclase 3): part of, ISO
- Gnal (guanine nucleotide binding protein, alpha stimulating, olfactory type): part of, ISO
